# CGS 15943

Organism: Homo sapiens
Source: DGIdb

Targets (11):
- MTOR (mechanistic target of rapamycin kinase): DTC
- HIF1A (hypoxia inducible factor 1 subunit alpha): DTC
- EHMT2 (euchromatic histone lysine methyltransferase 2): DTC
- CYP1A2 (cytochrome P450 family 1 subfamily A member 2): DTC
- ADORA1 (adenosine A1 receptor): inhibitor; GuideToPharmacology
- ADORA2A (adenosine A2a receptor): inhibitor; GuideToPharmacology
- ADORA2B (adenosine A2b receptor): inhibitor; GuideToPharmacology
- MPHOSPH8 (M-phase phosphoprotein 8): DTC
- DRD1 (dopamine receptor D1): DTC
- ADORA3 (adenosine A3 receptor): inhibitor; GuideToPharmacology
- APOBEC3G (apolipoprotein B mRNA editing enzyme catalytic subunit 3G): DTC
